Phenotype: heart contraction (part 1 of 2)
Species: Danio rerio
Database: ZFIN single-gene phenotypes, by affected structure or process
Description: The multicellular organismal process in which the heart decreases in volume in a characteristic way to propel blood through the body.
Identifier: GO:0060047
Synonyms: heart beating
Parent terms: is a heart process; part of blood circulation
Child terms with annotated genes: cardiac muscle contraction (16)
Aspect: biological process

Genes whose perturbation gives this phenotype (361):
- abcc9: (decreased magnitude) abcc9<hu11838/hu11838> ZDB-PUB-191003-4
- abraa: (decreased process quality) WT + MO1-abraa ZDB-PUB-120724-16
- acd: (decreased rate) WT + MO1-acd ZDB-PUB-110214-36
- acp1: (increased rate) WT + MO1-acp1 ZDB-PUB-161207-4
- acta2: (increased frequency) WT + MO1-acta2 ZDB-PUB-160220-3
- actc1a: (disrupted) actc1a<s434/s434> (AB) ZDB-PUB-120706-15
- actn2b: (decreased rate) AB + MO2-actn2b ZDB-PUB-120125-17
- adcy6a: (decreased rate of continuous process) AB + CRISPR2-adcy6a + CRISPR3-adcy6a + CRISPR4-adcy6a + CRISPR5-adcy6a ZDB-PUB-241001-7
- adcy6b: (decreased rate of continuous process) AB + CRISPR2-adcy6b + CRISPR3-adcy6b + CRISPR4-adcy6b + CRISPR5-adcy6b ZDB-PUB-241001-7
- adcy9a: (decreased rate) AB + MO1-adcy9 ZDB-PUB-200424-1
- adora2aa (adenosine A2a receptor a): (decreased process quality) WT + MO1-adora2aa ZDB-PUB-130131-22
- adrb1: (decreased rate) WT + MO1-adrb1 ZDB-PUB-090629-12; (decreased rate) WT + MO2-adrb1 ZDB-PUB-110517-4
- adrb2a: (rate) WT + MO1-adrb2a ZDB-PUB-110517-4
- adrb2b: (increased rate) WT + MO2-adrb2b ZDB-PUB-110517-4
- agap2: (decreased rate) twu34Tg + MO1-agap2 + MO2-agap2 ZDB-PUB-170214-207
- agrn: (decreased rate) WT + MO1-agrn ZDB-PUB-061205-2
- ajuba: (decreased rate) s883Tg + MO1-ajuba ZDB-PUB-120718-2; (decreased rate) f2Tg; s883Tg + MO1-ajuba ZDB-PUB-120718-2
- aldh1l1: (decreased rate) WT + MO2-aldh1l1 ZDB-PUB-140513-121
- alpk2: (decreased rate) AB + MO1-alpk2 + MO2-alpk2 ZDB-PUB-180612-3; (decreased rate) alpk2<zf1093/zf1093> ZDB-PUB-180612-3
- ammecr1: (increased rate) TU + MO1-ammecr1 ZDB-PUB-171204-36; (increased rate) TU + MO3-ammecr1 ZDB-PUB-171204-36; (increased rate) TU + MO2-ammecr1 ZDB-PUB-171204-36
- ankhd1: (disrupted) WT + MO1-ankhd1 ZDB-PUB-081218-7
- apc: (disrupted) apc<hu745/hu745> ZDB-PUB-090422-15; (process quality) apc<zf134/zf134> ZDB-PUB-110524-22
- apela: (arrested) apela<zf439/zf439> ZDB-PUB-140106-3
- apex1: (decreased rate) WT + MO1-apex1 + MO2-apex1 + MO3-apex1 ZDB-PUB-060921-7
- apobec2a (apolipoprotein B mRNA editing enzyme catalytic subunit 2a): (decreased rate) AB + MO3-apobec2a ZDB-PUB-100511-4; (decreased rate) AB + MO2-apobec2a ZDB-PUB-100511-4
- arl15b: (decreased rate) TL + MO1-arl15b ZDB-PUB-171103-12; (decreased rate) TL + MO2-arl15b ZDB-PUB-171103-12
- arnt2: (decreased rate) arnt2<hi1715Tg/hi1715Tg> ZDB-PUB-090422-17
- atf3: (decreased frequency) atf3<zf3482/zf3482>; f2Tg ZDB-PUB-200606-7; (increased magnitude) atf3<zf3482/zf3482>; f2Tg ZDB-PUB-200606-7
- atp1a1a.1: (decreased rate) atp1a1a.1<tx218/tx218> ZDB-PUB-180512-10; (irregular rhythm) atp1a1a.1<tx218/tx218> ZDB-PUB-970210-25; (decreased rate) WT + MO4-atp1a1a.1 + MO5-atp1a1a.1 ZDB-PUB-180512-10; 2 more
- atp1a2a: (decreased rate) TU + MO1-atp1a2a ZDB-PUB-121102-40
- atp1b1a: (decreased rate) atp1b1a<m14/m14> ZDB-PUB-160531-1
- atp1b2b: (decreased rate) AB + MO3-atp1b2b ZDB-PUB-080922-14; (decreased rate) AB + MO4-atp1b2b ZDB-PUB-080922-14
- atp1b3b: (decreased rate) s883Tg + CRISPR1-atp1b3b + CRISPR2-atp1b3b + CRISPR3-atp1b3b ZDB-PUB-240614-9
- atp2a2a: (decreased rate) WT + MO1-atp2a2a ZDB-PUB-051207-8
- bag2: (decreased frequency) WT + MO1-bag2 ZDB-PUB-201103-18
- bag3: (decreased magnitude) bag3<ulm104/+> + MO2-bag3 ZDB-PUB-201103-18; (decreased frequency) bag3<ulm104/+> + MO2-bag3 ZDB-PUB-201103-18; (decreased magnitude) WT + MO2-bag3 ZDB-PUB-201103-18; 6 more
- bcas2: (decreased magnitude) bcas2<hzu11/hzu11> (AB) ZDB-PUB-181130-2
- bdy: (decreased rate) bdy<s918/s918> ZDB-PUB-080519-1
- bem: (disrupted) bem<m281/m281> (AB) ZDB-PUB-970210-24
- bicd2b: (process quality) bicd2<zf3726/zf3726> ZDB-PUB-220908-2; (process quality) bicd2<zf3727/zf3727> ZDB-PUB-220908-2; (process quality) bicd2<zf3725/zf3725> ZDB-PUB-220908-2
- bin1b: (decreased rate) WT + MO1-bin1b ZDB-PUB-111206-4
- bmp10: (process quality) bmp10<pt527/pt527> ZDB-PUB-191213-6
- bmpr1aa (bone morphogenetic protein receptor type 1Aa): (arrested) bmpr1aa<hu4087/hu4087> ZDB-PUB-111025-3
- bue: (arrested) bue<s885/s885> ZDB-PUB-080519-1
- ca5a (carbonic anhydrase 5a): (disrupted) ca5a<hu8653/hu8653> ZDB-PUB-120706-2
- cacna1c: (process quality) cacna1c<m458/m458> ZDB-PUB-011205-2; (disrupted) cacna1c<m458/m458> (AB) ZDB-PUB-970210-24; (arrested) f2Tg + MO1-cacna1c ZDB-PUB-141224-6; 5 more
- cacnb2a: (decreased rate) WT + MO1-cacnb2a ZDB-PUB-120127-3; (decreased process quality) WT + MO1-cacnb2a ZDB-PUB-120127-3
- cald1b: (decreased rate) WT + MO1-cald1b ZDB-PUB-081114-14; (irregular rhythm) WT + MO1-cald1b ZDB-PUB-081114-14; (decreased rate) WT + MO1-cald1b ZDB-PUB-091101-18; 5 more
- camk2b2: (decreased rate) WT + MO2-camk2b2 ZDB-PUB-090407-19
- cav1: (decreased rate) cav1<cn100/cn100> ZDB-PUB-200801-5
- cav3: (process quality) WT + MO1-cav3 ZDB-PUB-110408-1
- cbfb: (disrupted) AB/TU + MO2-cbfb ZDB-PUB-100719-23
- ccm2: (decreased magnitude) ccm2<m201> ZDB-PUB-020402-11
- ccm2l: (decreased rate) la116Tg + MO3-ccm2l ZDB-PUB-151106-1
- ccr7: (decreased rate) sd2Tg; y1Tg + MO1-ccr7 ZDB-PUB-050818-2
- cd248b: (process quality) AB + MO1-cd248b ZDB-PUB-190828-7
- cd93: (decreased rate) cd93<cq29/cq29>; zf745Tg ZDB-PUB-161224-11
- cemip2: (decreased process quality) cemip2<sk38/sk38> ZDB-PUB-110914-2
- cftr: (decreased rate of occurrence) cftr<scu101/scu101> ZDB-PUB-200624-12
- chata: (arrested) chata<tk64/tk64> (AB) ZDB-PUB-181127-23
- chd7: (decreased process quality) TU + MO3-chd7 ZDB-PUB-130830-6
- chrm2a: (increased rate) WT + MO1-chrm2a ZDB-PUB-090616-52; (increased rate) WT + MO2-chrm2a ZDB-PUB-191022-5
- chrm3a: (decreased rate) WT + MO1-chrm3a ZDB-PUB-191022-5; (arrhythmic) WT + MO1-chrm3a ZDB-PUB-191022-5
- cited2: (decreased rate) AB + MO2-cited2 ZDB-PUB-190807-2; (decreased rate) AB + MO1-cited2 + MO2-cited2 ZDB-PUB-190807-2; (decreased rate) AB + MO1-cited2 ZDB-PUB-190807-2
- clasp1b: (arrested) clasp1b<hi2820Tg/hi2820Tg> ZDB-PUB-040708-1
- clec14a: (decreased rate) clec14a<cq30/cq30>; zf745Tg ZDB-PUB-161224-11
- cmlc1: (disrupted) cmlc1<m647/m647> (AB) ZDB-PUB-970210-24; (disrupted) WT + MO2-cmlc1 ZDB-PUB-090204-16; (increased rate) cmlc1<m647/+> ZDB-PUB-160326-6; 3 more
- cnnm2a: (increased frequency) cnnm2a<sa14149/sa14149> ZDB-PUB-201002-190; (increased frequency) AB + MO2-cnnm2a ZDB-PUB-201002-190; (increased frequency) cnnm2a<sa14149/+> ZDB-PUB-201002-190
- cnnm2b: (increased frequency) AB + MO2-cnnm2b ZDB-PUB-201002-190
- cnnm4b: (increased rate) WT + MO1-cnnm4b ZDB-PUB-090819-1
- coa6: (decreased rate) WT + MO1-coa6 ZDB-PUB-140509-17; (decreased rate) WT + MO1-coa6 ZDB-PUB-180725-5
- colec10 (collectin subfamily member 10): (decreased rate) s883Tg + CRISPR1-colec10 + CRISPR2-colec10 + CRISPR3-colec10 ZDB-PUB-240614-9
- colec12: (decreased occurrence) WT + MO2-colec12 ZDB-PUB-111027-18
- cox5aa: (process quality) WT + MO1-cox5aa ZDB-PUB-070907-25; (decreased rate) WT + MO1-cox5aa ZDB-PUB-070907-25
- cox5ab: (decreased rate) WT + MO1-cox5ab ZDB-PUB-070907-25; (process quality) WT + MO1-cox5ab ZDB-PUB-070907-25
- crip1: (decreased rate) WT + MO1-crip1 ZDB-PUB-170201-10
- crip2: (decreased rate) WT + MO4-crip2 ZDB-PUB-170201-10; (decreased rate) WT + MO1-crip2 ZDB-PUB-080306-16; (decreased rate) WT + MO2-crip2 ZDB-PUB-080306-16
- cryaba: (decreased rate) WT + MO1-cryaba ZDB-PUB-150414-8
- cryabb (crystallin, alpha B, b): (decreased rate) cryabb<vu613/vu613> (AB) ZDB-PUB-171123-4; (decreased rate) WT + MO1-cryabb ZDB-PUB-150414-8
- csnk1a1: (decreased rate) csnk1a1<hi2069Tg> ZDB-PUB-090807-12
- cul4a: (rhythm quality) zf545Tg + MO2-cul4a ZDB-PUB-141003-3
- cxxc5a: (decreased rate) AB + MO3-cxxc5a ZDB-PUB-160415-8
- cyp19a1a (cytochrome P450 family 19 subfamily A member 1a): (decreased rate) WT + MO2-cyp19a1a ZDB-PUB-180606-6
- ddx39ab: (process quality) ddx39ab<nju203Gt/nju203Gt> ZDB-PUB-180418-14
- desma: (decreased rate) WT + MO1-desma ZDB-PUB-091023-12; (process quality) desma<ct122aGt/ct122aGt> ZDB-PUB-170214-172; (process quality) desma<sa5/sa5>; twu34Tg ZDB-PUB-170214-172; 2 more
- dhcr7: (decreased rate) AB/TL + MO1-dhcr7 ZDB-PUB-201021-15
- dhfr: (disrupted) WT + MO1-dhfr ZDB-PUB-070726-22; (decreased intensity) WT + MO1-dhfr ZDB-PUB-070726-22; (decreased rate) WT + MO1-dhfr ZDB-PUB-070726-22
- dhrs9: (decreased rate) AB + MO1-dhrs9 ZDB-PUB-130309-4
- dldh (dihydrolipoamide dehydrogenase): (decreased rate) WT + MO1-dldh ZDB-PUB-150224-21
- dlst: (decreased rate) WT + MO1-dlst ZDB-PUB-150224-21; (decreased rate) dlst<t21498/t21498> ZDB-PUB-150224-21; (decreased rate) WT + MO2-dlst ZDB-PUB-150224-21
- dmd: (decreased rate of occurrence) dmd<cl100/cl100> ZDB-PUB-201123-10
- dnd1: (disrupted) WT + MO1-dnd1 ZDB-PUB-081218-7
- dnm2a (dynamin 2a): (process quality) WT + MO1-dnm2a ZDB-PUB-130308-7
- dre-mir-143-1: (disrupted) y1Tg + MO1-dre-mir-143-1 ZDB-PUB-101011-3
- dre-mir-19b: (decreased frequency) WT + MO2-dre-mir-19b ZDB-PUB-161103-6; (decreased frequency) WT + MO1-dre-mir-19b ZDB-PUB-161103-6
- dsc2l: (decreased rate) WT + MO2-dsc2l ZDB-PUB-061229-25
- dspa: (decreased rate) WT + MO1-dspa ZDB-PUB-180310-9
- dspb: (decreased rate) WT + MO1-dspb ZDB-PUB-180310-9
- dysf: (decreased rate) AB + MO5-dysf ZDB-PUB-120326-2
- eef1a2: (irregular rhythm) WT + MO2-eef1a2 ZDB-PUB-170916-10; (decreased rate) WT + MO1-eef1a2 ZDB-PUB-170916-10; (irregular rhythm) WT + MO1-eef1a2 ZDB-PUB-170916-10; 1 more
- emd: (decreased rate) WT + CRISPR1-emd + CRISPR2-emd + CRISPR3-emd + CRISPR4-emd ZDB-PUB-200125-8
- erbb2: (decreased process quality) erbb2<st61/st61>; s974Tg ZDB-PUB-140918-3
- esco2: (rate) esco2<hi2865Tg/hi2865Tg> ZDB-PUB-150606-7
- etfdh: (decreased rate) etfdh<p6di/p6di> ZDB-PUB-091221-31; (decreased rate) WT + MO1-etfdh ZDB-PUB-091221-31
- etv5a: (decreased rate) TU + MO5-etv5a ZDB-PUB-131112-9
- f11r.1: (decreased rate) jam<tr254a/tr254a> ZDB-PUB-970210-34; (decreased intensity) jam<tr254a/tr254a> ZDB-PUB-970210-25
- f2r: (decreased rate) AB + MO1-f2r ZDB-PUB-120807-40; (decreased rate) AB + MO3-f2r ZDB-PUB-120807-40
- fabp3 (fatty acid binding protein 3, muscle and heart): (decreased rate) WT + MO1-fabp3 ZDB-PUB-130710-132
- fastkd2: (decreased rate) AB + MO1-fastkd2 ZDB-PUB-200118-10
- fbxo32: (decreased efficacy) WT + MO3-fbxo32 ZDB-PUB-160204-3; (decreased rate) WT + MO3-fbxo32 ZDB-PUB-160204-3
- fer1l6: (decreased rate) WT + MO1-fer1l6 ZDB-PUB-181206-11
- fermt2: (decreased rate) WT + MO1-fermt2 ZDB-PUB-080124-8
- fhl1a: (process quality) WT + MO1-fhl1a + MO2-fhl1a ZDB-PUB-130312-7; (decreased rate) WT + MO3-fhl1a ZDB-PUB-180509-21
- flncb: (decreased rate) WT + MO2-flncb + MO4-tp53 ZDB-PUB-161224-6; (process quality) WT + MO3-flncb ZDB-PUB-150131-6
- foxc1a: (disrupted) foxc1a<nju19/nju19> ZDB-PUB-171123-5; (decreased occurrence) foxc1a<nju19/nju19> ZDB-PUB-171123-5; (decreased spatial extent of a process) foxc1a<nju18/nju18>; f1Tg ZDB-PUB-211221-25
- foxn4: (rhythm quality) foxn4<s644/s644>; s878Tg ZDB-PUB-080326-29; (irregular rhythm) foxn4<tm117c/tm117c> ZDB-PUB-970210-25; (rhythm quality) foxn4<s644/s644> ZDB-PUB-080519-1; 1 more
- fxr1: (decreased rate) WT + MO1-fxr1 ZDB-PUB-090807-7; (decreased rate) WT + MO2-fxr1 ZDB-PUB-090807-7
- get1: (decreased rate) get1<hi1482Tg> ZDB-PUB-090807-12
- get3: (process quality) get3<re02/re02> ZDB-PUB-190830-10
- ghrl: (decreased rate) WT + MO1-ghrl ZDB-PUB-090310-14; (decreased rate) WT + MO2-ghrl ZDB-PUB-090310-14
- gin: (disrupted) gin<m47/m47> (SING) ZDB-PUB-970210-24; (disrupted) gin<m155/m155> (AB) ZDB-PUB-970210-24; (disrupted) gin<m739/m739> (AB) ZDB-PUB-970210-24
- gja1b: (decreased rate) AB/TU + MO6-gja1b ZDB-PUB-210209-2; (decreased rate) gja1b<lh10/lh10> ZDB-PUB-210812-7
- gja3: (asynchronous) WT + MO1-gja3 ZDB-PUB-100806-12; (asynchronous) gja3<s226/s226>; s843Tg ZDB-PUB-100806-12
- gjd6 (gap junction protein delta 6): (decreased rate) gjd6<jk65/jk65> (TL) ZDB-PUB-080326-9; (irregular rhythm) gjd6<jk65/jk65> (TL) ZDB-PUB-080326-9; (irregular rhythm) WT + MO1-gjd6 ZDB-PUB-080326-9; 1 more
- glrx2: (process quality) WT + MO1-glrx2 ZDB-PUB-140620-7
- gne (glucosamine (UDP-N-acetyl)-2-epimerase/N-acetylmannosamine kinase): (decreased rate) gne<rm4/rm4> ZDB-PUB-221115-3
- gper1: (decreased rate) gper1<uab102/+> ZDB-PUB-171025-2; (decreased rate) gper1<uab102/uab102> ZDB-PUB-171025-2
- grk3 (G protein-coupled receptor kinase 3): (increased rate) WT + MO3-grk3 ZDB-PUB-140812-18; (increased rate) WT + MO1-grk3 ZDB-PUB-140812-18; (decreased rate) WT + MO1-grk3 ZDB-PUB-140812-18; 1 more
- grk5: (decreased rate) WT + MO1-grk5 ZDB-PUB-140812-18; (decreased rate) WT + MO3-grk5 ZDB-PUB-140812-18
- gtpbp3: (disrupted) gtpbp3<zf2239/zf2239>; twu34Tg ZDB-PUB-190328-4
- gucy1a1 (guanylate cyclase 1 soluble subunit alpha 1): (increased frequency) AB + MO2-gucy1a1 ZDB-PUB-210316-11; (increased frequency) gucy1a1<zf3477/+> (AB) ZDB-PUB-210316-11; (increased frequency) gucy1a1<zf3477/zf3477> (AB) ZDB-PUB-210316-11
- gucy1b1: (increased frequency) AB + MO1-gucy1b1 ZDB-PUB-210316-11
- hace1: (decreased rate) twu34Tg + MO1-hace1 ZDB-PUB-171013-4
- hand2: (decreased rate) WT + MO1-hand2 ZDB-PUB-070726-22; (decreased intensity) WT + MO1-hand2 ZDB-PUB-070726-22; (disrupted) WT + MO1-hand2 ZDB-PUB-070726-22
- hat: (decreased frequency) hat<te313/te313> ZDB-PUB-970210-34; (decreased intensity) hat<te313/te313> ZDB-PUB-970210-25
- hbegfb: (disrupted) WT + MO1-hbegfb ZDB-PUB-081218-7
- hcn2b: (increased rate of occurrence) hcn2b<una101/una101> ZDB-PUB-211116-12
- hcn4: (decreased rate) twu34Tg + MO1-hcn4 ZDB-PUB-170815-13
- hdac1: (decreased process quality) hdac1<ulm107/ulm107>; ulm106Tg ZDB-PUB-230508-37; (decreased rate) hdac1<hi1618Tg/hi1618Tg> ZDB-PUB-040920-6
- heg1: (decreased rate) heg1<nwc1/nwc1> ZDB-PUB-201120-147
- hel: (decreased process quality) hel<tg287/tg287> ZDB-PUB-140224-11; (decreased frequency) hel<tg287/tg287> ZDB-PUB-970210-34; (decreased intensity) hel<tg287/tg287> ZDB-PUB-970210-25
- hey2: (decreased rate) hey2<hsc25/hsc25>; twu34Tg ZDB-PUB-181026-14
- hhatla: (decreased rate) twu34Tg + MO1-hhatla ZDB-PUB-201020-4
- hmox1a: (increased rate) WT + MO2-hmox1a ZDB-PUB-160320-6
- hopx: (decreased rate) WT + MO2-hopx ZDB-PUB-021015-3; (decreased rate) WT + MO1-hopx ZDB-PUB-021015-3
- hspb7: (process quality) WT + MO4-hspb7 ZDB-PUB-140213-18; (process quality) WT + MO5-hspb7 ZDB-PUB-140213-18
- igf1ra: (decreased rate) WT + MO1-igf1ra + MO2-igf1ra ZDB-PUB-060531-4
- igf1rb: (decreased rate) WT + MO1-igf1rb + MO2-igf1rb ZDB-PUB-060531-4
- igf2b: (decreased occurrence) AB + MO3-igf2b ZDB-PUB-090921-16
- igfbp7 (insulin like growth factor binding protein 7): (disrupted) AB/TU + MO2-igfbp7 ZDB-PUB-090629-14; (disrupted) AB/TU + MO1-igfbp7 ZDB-PUB-090629-14
- ik: (disrupted) WT + MO1-ik ZDB-PUB-081218-7
- ilk: (disrupted) WT + MO1-ilk ZDB-PUB-060825-15; (disrupted) WT + MO2-ilk ZDB-PUB-060825-15; (disrupted) ilk<m347/m347> (AB) ZDB-PUB-060825-15
- irx1a: (decreased rate) WT + MO1-irx1a ZDB-PUB-041022-7
- isl1a: (decreased occurrence) isl1a<sa29/sa29> ZDB-PUB-090429-10; (process quality) isl1a<sa29/sa29> ZDB-PUB-121030-16; (decreased rate) isl1a<sa29/sa29> ZDB-PUB-141006-1; 3 more
- itgb1b: (decreased frequency) itgb1b<mi371/mi371>; y1Tg ZDB-PUB-180829-4
- junba: (disrupted) AB/TU + MO1-junba ZDB-PUB-100719-23
- kat2a: (decreased rate) WT + CRISPR1-kat2a ZDB-PUB-171128-11; (decreased rate) WT + MO2-kat2a ZDB-PUB-171128-11; (decreased rate) WT + MO1-kat2a ZDB-PUB-171128-11
- kat2b: (decreased rate) WT + MO2-kat2b ZDB-PUB-171128-11; (decreased rate) WT + CRISPR1-kat2b ZDB-PUB-171128-11; (decreased rate) WT + MO3-kat2b ZDB-PUB-171128-11
- kcnh6a: (irregular rhythm) kcnh6a<tb218/tb218> ZDB-PUB-970210-25; (disrupted) kcnh6a<m230/m230> + MO3-kcnh6a ZDB-PUB-080309-4; (process quality) kcnh6a<tb218/tb218> ZDB-PUB-170326-5; 10 more
- kcnj1a.1: (increased rate) WT + MO1-kcnj1a.1 ZDB-PUB-110131-15
- kcnk1a: (decreased rate) twu34Tg + MO1-kcnk1a ZDB-PUB-160423-2
- kcnk1b: (decreased rate) twu34Tg + MO1-kcnk1b ZDB-PUB-160423-2
- kcnma1b: (decreased frequency) WT + MO2-kcnma1b ZDB-PUB-210226-10; (decreased efficacy) WT + MO2-kcnma1b ZDB-PUB-210226-10
- kif20a: (increased rate) WT + MO1-kif20a ZDB-PUB-180123-13
- klhl24a: (decreased rate) AB + MO1-klhl24a ZDB-PUB-190205-8
- kmt2d (lysine methyltransferase 2D): (decreased rate) kmt2d<zy59/zy59>; la116Tg ZDB-PUB-190904-3
- kras: (decreased rate) WT + MO1-kras ZDB-PUB-080825-27
- lamp2: (process quality) lamp2<xu082/xu082> (WIK) ZDB-PUB-190624-9
- leg: (irregular rhythm) leg<tj201/tj201> ZDB-PUB-970210-25
- lepa: (decreased volume) WT + MO2-lepa ZDB-PUB-130722-6; (decreased rate) WT + MO2-lepa ZDB-PUB-130722-6; (decreased fluid flow) WT + MO2-lepa ZDB-PUB-130722-6
- lims1: (disrupted) AB/TU + MO1-lims1 ZDB-PUB-110628-16
- lims2 (LIM zinc finger domain containing 2): (disrupted) AB/TU + MO1-lims2 ZDB-PUB-110628-16
- linc.alien: (decreased rate) twu34Tg + MO1-linc.alien + MO2-linc.alien ZDB-PUB-170214-207
- lmna: (decreased rate) WT + CRISPR3-lmna + CRISPR4-lmna + CRISPR5-lmna + CRISPR6-lmna ZDB-PUB-200125-8; (decreased rate of continuous process) WT + MO6-lmna ZDB-PUB-220330-10; (increased rate of continuous process) WT + MO6-lmna ZDB-PUB-220330-10; 2 more
- lmo7b: (decreased rate) WT + MO2-lmo7b ZDB-PUB-081203-21; (decreased rate) WT + MO1-lmo7b ZDB-PUB-081203-21
- lpar1: (disrupted) AB + MO1-lpar1 ZDB-PUB-080714-11
- lrp1aa: (decreased rate) s843Tg + MO1-lrp1aa + MO4-tp53 ZDB-PUB-120718-11; (decreased rate) s843Tg + MO1-lrp1aa ZDB-PUB-120718-11
- lrp2a: (decreased rate) AB + CRISPR2-lrp2a ZDB-PUB-201003-9; (decreased rate) AB + MO1-lrp2a ZDB-PUB-201003-9
- lrrc10: (disrupted) AB + MO1-lrrc10 ZDB-PUB-070711-20; (amplitude) AB + MO1-lrrc10 ZDB-PUB-070711-20; (arrested) AB + MO1-lrrc10 ZDB-PUB-070711-20
- lrrc39 (leucine rich repeat containing 39): (disrupted) WT + MO2-lrrc39 ZDB-PUB-101004-11
- ly75 (lymphocyte antigen 75): (decreased process quality) WT + MO1-ly75 ZDB-PUB-130131-22
- maml3: (decreased rate) maml3<cq131/cq131>; f1Tg ZDB-PUB-221228-3
- mapk8a: (decreased rate) mapk8a<n2/n2> (AB) ZDB-PUB-200519-3
- masp1: (decreased rate) AB + MO4-masp1 ZDB-PUB-170305-1
- mbz: (discontinuous) mbz<s466/s466> ZDB-PUB-080519-1
- mctp2b: (irregular rhythm) AB + CRISPR1-mctp2b + CRISPR2-mctp2b + CRISPR3-mctp2b ZDB-PUB-200201-3
- med10: (rhythm quality) med10<m686/m686> (AB) ZDB-PUB-970210-24; (rhythm quality) med10<m683/m683> (AB) ZDB-PUB-970210-24
- med23: (decreased frequency) WT + MO1-med23 ZDB-PUB-120927-24; (decreased frequency) WT + MO2-med23 ZDB-PUB-120927-24
